Human papillomavirus type 38b E2 protein (gene: E2)
Homo sapiens, Enrichr library Virus-Host PPI P-HIPSTer 2020

Set type: human proteins that interact, or are predicted to interact, with a virus or viral protein
Resource: http://phipster.org/

Genes (33):
ARHGEF4 ATM BAG3 BRCA1 BRD4 BRDT CDK2 CSNK2A1 CTNNB1 DIAPH1 ENAH ESR1 EVL EZR FASLG FN1 GRB2 GSK3B HSP90AA1 ITGA4 LRRK2 SFN SRC SRPK2 STAT1
STAT3 TRIB3 YWHAB YWHAE YWHAG YWHAH YWHAQ YWHAZ
